negative regulation of receptor signaling pathway via JAK-STAT
Gallus gallus, Gene Ontology annotations

Any process that stops, prevents, or reduces the frequency, rate or extent of a receptor signaling pathway via JAK-STAT.

Identifier: GO:0046426
Synonyms: down regulation of JAK-STAT cascade; down-regulation of JAK-STAT cascade; downregulation of JAK-STAT cascade
Parent terms: is a regulation of receptor signaling pathway via JAK-STAT; is a negative regulation of receptor signaling pathway via STAT
Regulates: negatively regulates cell surface receptor signaling pathway via JAK-STAT
Aspect: biological process
Evidence codes: IBA biological aspect of ancestor; IEA electronic annotation

Genes annotated directly (1):
- SOCS3 (suppressor of cytokine signaling 3): involved in, IBA; IEA

Genes annotated directly: involved in, IBA (6):
- CISH (cytokine inducible SH2 containing protein)
- PIAS3 (protein inhibitor of activated STAT 3)
- PIAS4 (protein inhibitor of activated STAT 4)
- PTPN2 (protein tyrosine phosphatase non-receptor type 2)
- SOCS1L (suppressor of cytokine signaling 1 like)
- SOCS2 (suppressor of cytokine signaling 2)

Genes annotated directly: involved in, IEA (5):
- NF2 (neurofibromin 2)
- SH2B3 (SH2B adaptor protein 3)
- HGS (hepatocyte growth factor-regulated tyrosine kinase substrate)
- ADIPOR1 (adiponectin receptor 1)
- PTPRC (protein tyrosine phosphatase, receptor type C)
